very long-chain fatty acid-CoA ligase activity
Saccharomyces cerevisiae S288C, Gene Ontology annotations

Catalysis of the reaction: a very long-chain fatty acid + ATP + CoA = a very long-chain fatty acyl-CoA + AMP + diphosphate. A very long-chain fatty acid has an aliphatic tail containing more than 22 carbons.

Identifier: GO:0031957
Synonyms: very-long-chain fatty acid-CoA ligase activity; very-long-chain-fatty-acid-CoA ligase activity
Parent terms: is a fatty acid-CoA ligase activity
Aspect: molecular function
Evidence codes: EXP inferred from experiment; IDA direct assay; IGI genetic interaction; IMP mutant phenotype

Genes annotated directly (3):
- FAA2 (medium-chain fatty acid-CoA ligase FAA2): enables, IGI with FAT1 PMID:9988704
- FAA3 (long-chain fatty acid-CoA ligase FAA3): enables, IDA PMID:8206942
- FAT1 (long-chain fatty acid transporter FAT1): enables, EXP PMID:15699031; IMP PMID:9660783
